# GOBP_RRNA_PROCESSING

Organism: Homo sapiens
Source: MSigDB 2026.2.Hs, GO biological process

rRNA processing

Members (212):
DDX52, UTP15, UTP18, EXOSC10, MRM3, MPHOSPH10, NSUN2, SPOUT1, REXO1L1P, PDCD11, ERI2, SBDS, PNO1, PWP2, DKC1, NOB1, NUDT16, LSM6, TRMT112, FDXACB1, REXO4, URB1, RRP1, RRP15, BUD23,
RPS7, RPS25, RRP1B, TFB2M, IMP3, RPL5, NOP14, RBM34, RIOK3, NSA2, RPS17, REXO1, FTSJ3, NVL, LAS1L, EBNA1BP2, KAT2B, RRP7A, FBL, MRM1, WDR75, DDX55, RPS15, EMG1, RPS13,
IMP4, RRP9, NOP9, RPL27, GAR1, UTP25, C1D, WDR3, DDX54, RPUSD1, RPL35A, MPHOSPH6, RPP40, DDX18, XRN2, PELP1, NOP56, MTREX, ERI3, TSR3, UTP20, METTL18, KRR1, NOP10, EXOSC7,
DIMT1, RRP7BP, ZCCHC4, WDR74, DIS3, UTP11, MRTO4, WDR55, FCF1, USP36, PPAN, MTERF4, RPL11, RNASEL, DDX49, RPS6, DDX27, METTL15, MRM2, RPS16, RPUSD3, POP4, RPS24, RPS28, DCAF13,
DROSHA, RPS21, NSUN4, EXOSC3, RPS19, RPL26, COPRS, RPL14, NSUN6, SRFBP1, UTP14C, METTL5, WDR77, PAK1IP1, NSUN5, RIOK1, NOL11, EXOSC5, RPF1, TSR2, RPUSD2, FBLL1, WDR18, WDR43, PIH1D2,
NOL8, SNU13, RPL37, UTP14A, AATF, ERI1, RPL7L1, MAK16, BRIX1, KRI1, RPS14, NHP2, NOP2, PES1, NGDN, RRS1, EXOSC4, PIN4, METTL25B, SLX9, ABT1, UTP6, TSR1, REXO5, RPS27,
ZNHIT3, ESF1, PIH1D1, SIRT7, UTP4, TFB1M, BOP1, SENP3, LYAR, RPL35, SART1, RPS27L, GEMIN4, YTHDF2, YBEY, SDE2, NOL6, RIOK2, RRP36, RBFA, PRKDC, WDR46, HEATR1, EXOSC9, EXOSC2,
PWP1, FSAF1, POP1, UTP23, RPL7A, RPUSD4, RPL7, METTL15P1, NOP53, BMS1, NOL10, TEX10, TBL3, RCL1, NOP58, NOL7, NOLC1, NOC4L, BYSL, EXOSC8, EIF6, UTP3, MDN1, NOL9, DDX47,
WDR36, DNTTIP2, PRMT5, EXOSC1, WDR12, NAF1, MYG1, DHX37, RPF2, NAT10, DDX10, ZNHIT6

Exact source: GO:0006364
